Hepatocellular carcinoma adult
Homo sapiens, Enrichr library Rare Diseases GeneRIF ARCHS4 Predictions

Set type: genes associated with a disease
Resource: https://www.ncbi.nlm.nih.gov/gene/about-generif

Genes (200):
ABCC1, ABCD1, ABTB2, ACOD1, ACTN1, ACTN4, ADAM9, ADORA2A, AMPD3, ANKRD52, APH1A, APLP2, ARHGAP31, ARHGEF11, ARHGEF2, ATP13A3, B4GALT5, BCL3, BCL9L, CALR, CANT1, CAPN2, CAPNS1, CCR5, CCRL2,
CD274, CD40, CD68, CEBPB, CHMP4B, CHPF2, CLCF1, CMTR1, CTNNA1, CTSZ, CXCL3, CYFIP1, DHX58, DLST, DNM2, DOT1L, DRAM1, DUSP5, EHD1, EHD4, EIF4G1, ELF4, ELL, EMILIN2, EPOP,
ERF, FAM120A, FCGRT, FLII, FLNA, FLVCR2, FNDC3B, FOSL2, FURIN, GAA, GAK, GANAB, GNS, GPR107, GPR84, GRAMD1A, GRINA, GRN, HDLBP, HELZ2, ICAM1, IER3, IFNGR2, IGF2R, IL13RA1,
IL1B, IL1RN, IL27, INF2, IRAK2, ISY1-RAB43, KHNYN, LACTB, LAMP1, LASP1, LILRB2, LILRB4, LMNA, LRP10, LRRC59, MAFG, MAN2B1, MAPKAPK2, METRNL, MGAT1, MGAT4B, MMP14, MMP19, MOGS, MSC,
MVP, MYH9, MYO1C, MYO1E, MYO9B, MYOF, NACC1, NDST1, NECTIN2, NFKB1, NFKB2, NFKBIE, NIBAN2, NINJ1, NIPAL4, NOP9, NUCB1, OASL, OGFR, P4HB, PACSIN2, PALM2AKAP2, PFKFB3, PHRF1, PI4K2B,
PIM3, PLAUR, PLCB3, PLEKHM2, PLXNB2, PPARD, PPIF, PTGS2, PTPN1, PXDC1, RAB35, RAB5C, RAB7B, RAD23B, RAPGEF1, RELB, RIPK1, RNF19B, RRBP1, SBNO2, SDC4, SDF4, SEC61A1, SEPTIN9, SERPINB2,
SIGLEC1, SLAMF7, SLC15A3, SLC16A3, SLC2A6, SLC39A7, SLC4A2, SNX9, SOCS3, SOD2, SPHK1, SPSB1, SQOR, SQSTM1, SRC, SRXN1, SUPT6H, SURF4, SZRD1, TAOK2, TBC1D2B, TFE3, TGOLN2, TICAM1, TJP2,
TLN1, TMBIM1, TMEM127, TMEM63B, TNF, TNFAIP2, TNIP1, TNS3, TOM1, TPD52L2, TPM4, TRAF1, TRAPPC10, TRIM25, TRIP10, TTYH3, UBE2Z, UNC93B1, UPF1, USP12, VASP, WDR1, ZC3H12A, ZDHHC5, ZNFX1
